Transcription factor: MXI1 (MAX interactor 1, dimerization protein)
Species: Homo sapiens
Database: ChEA3 tissue library, adipose
Content: genes co-expressed with the factor in samples of this tissue

Co-expressed genes (300):
MKRN1, C2CD5, WDR48, FGFR1OP2, ATF1, PJA2, EXOC1, RCHY1, HSD17B11, DYNC1I2, PLSCR4, CCNG2, CD302, LTA4H, RAB11A, CCNI, CLDND1, SNX2, CREBL2, SIRT1, AIDA, CCDC28A, PCNP, LYSMD3, TMEM50B,
KDSR, SELENOP, ST13, ADH1B, IL13RA1, HECA, PHF10, DDX42, SLU7, MARCHF7, TXNIP, ZNF641, RNF146, PRKAR1A, B3GNT2, FBXL3, CLEC2B, SEC62, SLC25A36, HMGB1, EIF4E3, NFYB, TBC1D15, NRF1, LMBRD1,
DAZAP2, TSTD2, PLEKHG1, CRYZL1, ZNF25, LRRCC1, HEBP1, RYK, ACADL, LUC7L3, NPHP3, KHDRBS3, BNIP3L, CDKN1B, THAP12, MAF, STX7, CSDE1, PCMTD1, WAC, C1QTNF7, HBP1, MTERF4, MIMS2, N4BP2L1,
HNMT, LNX2, SYF2, LSM14A, HMGCLL1, MORF4L1, CLK1, RPL22, SYPL1, IGIP, CLIC2, HNRNPH3, KIAA1143, FAM177A1, CEP57, JAZF1, FGL2, ITM2B, YPEL5, ADHFE1, MRE11, EPB41L4B, GPR160, IFNGR2, SETD3,
CIRSR, ZFAND1, ANAPC16, WBP4, PMP22, EMC2, ZDHHC17, FCHO2, CAB39L, TSHZ1, SLC66A3, ZNF204P, ZRANB2, TAB2, SLC67A1-AS, SRBD1, XK, SAP30L, VAMP3, GPBP1, TMEM167B, GNAI1, IRAK4, CABP4, NIPSNAP3B,
CEP85L, BIN2, ARLN, UBE2R2, RRAGD, ZMYND11, SLC38A6, TSLIG3B, YTHDC1, CIDEA, TMEM150C, AP1S2, TTF1, ATP6V1B2, HPSE, RHOQ, DRAM2, OARD1, UBL3, SLAIN2, GTF2IP1, ZNF22, TUBD1, ZBTB14, IFNGR1,
UBQLNL, GGNBP2, LRRC70, SGCB, MEAF6, NCF1, CNOT8, SMARCE1, RP11-325P15.1, MRPS21P1, FAXDC2, HMGB2, DUSP11, VPS29, PPP1R26P4, PLEKHF2, SGCE, GDPD1, ARFIP1, AC004158.1, THAP12P2, ENPP4, VSIG2, PNISR, CMPK1,
CYBRD1, RP5-877J2.1, RPL15, DCDC2, MTATP6P2, PNRC2, KAT2B, SMNDC1, RP11-315D16.2, SSB, CCDC82, IKZF5, ADAMTS5, ZSCAN2, ITM2A, PATZ1, PPM1A, SWAP70, WSB1, ARGLU1, SNX5, RP11-424C20.2, CHMP3, POLI, EDA,
LPAR6, ACSS3, SAV1, PARP12, STRN, RBM3, CRBN, ANKRD49, DTNBP1, SRSF5, CTSO, ZNF510, UBXN4, USPL1, RGPD6, GSAP, CH17-64J14.4, MAOA, GIMAP2, ADGRL4, RAI2, TLR5, POLR3GL, DYNC2LI1, NFE2L3,
PELI2, PTGES3, PDK4, GABPA, CALM2, SRSF11, FAM13C, BNIP2, ANAPC4, ZC3H7A, DYNLT3, ZFAND5, IQCB1, ZSCAN29, UFL1, FRA10AC1, ZMAT1, PTGES3P2, AC006116.27, RNF38, GPRASP1, NECAB1, TDRD7, UBA2, RPL7,
FOXO4, EID1, SLC25A27, PCMTD2, SH3BGRL2, HNRNPDL, LAPTM4A, ARID4A, RPS25, IQGAP2, SUMO2, SEPTIN2, FMO4, TPRG1L, C11orf58, VAMP4, RAP1B, SEPTIN7, VPS4B, PCDHB4, RB1, STUM, KRCC1, MCMBP, PYROXD1,
FBXO7, METTL14, USP12, SACM1L, REEP5, CBX7, FCGR2B, TNFSF10, FBXO3, RAB28, RGS22, ENPP2, GIPC2, OSBPL9, MBD2, TOMM20, CWC22, RAC1, H3-3A, LUM, SNAP23, HLA-E, HLF, TIA1, ALDH1A1
